TG(22:1(13Z)/18:2(9Z,12Z)/22:4(7Z,10Z,13Z,16Z))
Homo sapiens, Harmonizome dataset HMDB Metabolites of Enzymes

Link: http://www.hmdb.ca/metabolites/HMDB51671
Set type: metabolite
Association: protein-metabolite associations by manual literature curation
Measurement: association by literature curation

Genes (34):
APOA1 APOA4 APOA5 APOB APOC3 APOE CD36 CEL CES1 CETP CPT1A CPT1B CPT2 DGAT1 DGAT2 LIPA LIPC LIPE LIPF LIPG LPL MGLL MOGAT1 MOGAT2 MOGAT3
MTTP P4HB PLB1 PNLIP PNLIPRP1 PNLIPRP2 PNPLA3 PNPLA4 SLC27A1
